MP:0000414 alopecia
Mus musculus, Enrichr library MGI Mammalian Phenotype 2017

Set type: genes associated with a phenotype

Genes (95):
Aars1, Acer1, Acp2, Ahr, Alx4, Apoe, Aqp2, Ass1, Barx2, Btd, C8ORF44-SGK3, Cdsn, Cers4, Cnr2, Ctnnb1, Ctse, CTSV, Cux1, Dgat1, Diaph1, Dsg3, Dsg4, Dst, Ebp, Efemp2,
Egfr, Ercc2, Fhit, Foxp3, Gata3, Grhl1, Gsdma3, Hells, Hoxc13, Hr, Ids, Itgb2, Itgb6, Jak1, Kit, Kl, Krt17, Krt71, Ksr1, Ldlr, Lef1, Lmna, Lrig1, Lrrk2, Msx2,
Ndufs4, Nfkbiz, Nsdhl, Nsun2, Orai1, Otc, Pkp3, Plcd1, Polg, Porcn, Prkn, Ptch2, Pts, Rag2, Rassf9, Dsc1, Recql4, Relb, Rgn, Rhbdf2, Zfp36, Rxra, Scarf1, Scd1, Scg5,
Sharpin, Shh, Slc30a4, Slitrk5, Sox18, Sox21, Sptbn1, St14, Sufu, Tal1, Timm23, Tmem79, Tmprss6, Tnf, TP63, Traf6, Twist2, Vdr, Zdhhc13, Zmpste24
